# Abnormal Inferior Vena Cava Morphology MP:0006063

Organism: Mus musculus
Source: Enrichr library MGI Mammalian Phenotype Level 4 2024
Set type: genes associated with a phenotype
Resource: http://www.informatics.jax.org/

Genes (37):
Actn4, Anks6, Ap1b1, Auts2, Camsap3, Ccdc39, Cfc1, Cited2, Cog6, Col4a2, Daw1, Dnaaf3, Dnaaf4, Dnah11, Dnah5, Drc1, Dync2h1, Flvcr2, Foxh1, Hmgxb3, Ift74, Lefty1, Lefty2, MORC2, Mybphl,
Plxnd1, Prkab1, Prmt7, Psph, Pthlh, Sh3pxd2a, Tbc1d32, Tbx3, Tcf7l2, Trim45, Zic3, Zmynd11
